cumulus cell differentiation (GO:0001549)
Mus musculus, miEAA, GO Annotations indirect mature

microRNAs (4):
mmu-miR-135b-5p, mmu-miR-543-3p, mmu-miR-335-3p, mmu-miR-135a-5p
